# ribose phosphate metabolic process

Organism: Schizosaccharomyces pombe
Source: Gene Ontology annotations
Aspect: biological process
Evidence codes: IBA biological aspect of ancestor

The chemical reactions and pathways involving ribose phosphate, any phosphorylated ribose sugar.

Genes annotated directly (1):
- ysa1 (subfamily NudF ADP-ribose diphosphatase Ysa1): involved in, IBA

Further genes annotated to more specific terms (76):
- ada1 (adenosine deaminase Ada1)
- ade1 (phosphoribosylamine-glycine ligase/phosphoribosylformylglycinamidine cyclo-ligase)
- ade10 (bifunctional IMP cyclohydrolase/phosphoribosylaminoimidazolecarboxamideformyltransferase)
- ade2 (adenylosuccinate synthetase Ade2)
- ade3 (phosphoribosylformylglycinamidine synthase Ade3)
- ade4 (amidophosphoribosyltransferase Ade4)
- ade5 (phosphoribosylglycinamide formyltransferase)
- ade6 (phosphoribosylaminoimidazole carboxylase Ade6)
- ade7 (phosphoribosylaminoimidazolesuccinocarboxamide synthase)
- ade8 (adenylosuccinate lyase Ade8)
- adk1 (adenylate kinase Adk1)
- ado1 (adenosine kinase)
- aps1 (diadenosine 5',5'''-p1,p6-hexaphosphate hydrolase Aps1)
- apt1 (adenine phosphoribosyltransferase)
- atp1 (F1F0 ATP synthase subunit alpha)
- atp14 (F1-ATPase subunit H)
- atp15 (F0-ATPase epsilon subunit Atp15)
- atp16 (F1-ATPase delta subunit atp16)
- atp17 (F0-ATPase subunit F)
- atp18 (F0-ATPase subunit J)
- atp19 (F0-ATPase subunit K)
- atp2 (F1F0 ATP synthase subunit beta)
- atp20 (F0-ATPase subunit G)
- atp3 (F1-ATPase gamma subunit atp3)
- atp4 (F0-ATPase subunit atp4)
- atp5 (F0-ATPase delta subunit atp5)
- atp6 (ATP synthase F0 subunit 6)
- atp7 (F0-ATPase subunit D)
- atp8 (ATP synthase F0 subunit 8)
- atp9 (ATP synthase F0 subunit 9)
- cdc22 (ribonucleoside reductase large subunit Cdc22)
- cgs2 (dual-specifity cAMP/cGMP phosphodiesterase Cgs2)
- cts1 (CTP synthase Cts1)
- cyr1 (adenylate cyclase)
- eno101 (enolase)
- eno102 (enolase)
- fba1 (fructose-bisphosphate aldolase Fba1)
- fmn1 (riboflavin kinase Fmn1)
- gpd3 (glyceraldehyde 3-phosphate dehydrogenase Gpd3)
- gpm1 (phosphoglycerate mutase Gpm1)
- gua1 (IMP dehydrogenase Gua1)
- gua2 (GMP synthase Gua2)
- guk1 (guanylate kinase)
- hpt1 (xanthine phosphoribosyltransferase)
- hxk1 (hexokinase 1)
- hxk2 (hexokinase 2)
- inh1 (ATPase inhibitor)
- isn1 (IMP 5'-nucleotidase)
- nad1 (FAD synthetase Nad1)
- ndk1 (nucleoside diphosphate kinase Ndk1)
- pfk1 (6-phosphofructokinase)
- pgi1 (glucose-6-phosphate isomerase)
- pgk1 (phosphoglycerate kinase Pgk1)
- prs5 (ribose-phosphate pyrophosphokinase Prs5)
- pyk1 (pyruvate kinase)
- SPOM_SPAC1B3.01C (uracil phosphoribosyltransferase)
- SPOM_SPAC4A8.14 (ribose-phosphate pyrophosphokinase)
- SPOM_SPCC1620.06C (ribose-phosphate pyrophosphokinase)
- SPOM_SPCC965.14C (cytosine deaminase)
- suc22 (ribonucleotide reductase small subunit Suc22)
- tdh1 (glyceraldehyde-3-phosphate dehydrogenase Tdh1)
- tim11 (F0-ATPase subunit E)
- tpi1 (triose-phosphate isomerase Tpi1)
- uck2 (uracil phosphoribosyltransferase)
- ura1 (bifunctional carbamoyl-phosphate synthase/aspartate carbamoyltransferase Ura1)
- ura2 (dihydroorotase Ura2)
- ura3 (dihydroorotate dehydrogenase)
- ura4 (orotidine 5'-phosphate decarboxylase Ura4)
- ura5 (orotate phosphoribosyltransferase Ura5)
- ura6 (uridylate kinase)
- urg2 (uracil phosphoribosyltransferase)
- urk1 (uridine kinase/uracil phosphoribosyltransferase)
- vma1 (V-type ATPase V1 domain-containing subunit A)
- vma2 (H(+)-transporting V1 sector ATPase subunit B)
- yfh7 (uridine kinase)
- ynd1 (apyrase)

Identifier: GO:0019693
Synonyms: ribose phosphate metabolism
Parent terms: is a organophosphate metabolic process; is a carbohydrate derivative metabolic process
Child terms with annotated genes: ribonucleotide metabolic process (73); ribose phosphate biosynthetic process (54); 5-phosphoribose 1-diphosphate metabolic process (3)
